Organism: Xenopus tropicalis
Source: Alliance of Genome Resources disease annotations
Further genes annotated only to more specific terms: 468
Evidence codes: IEA electronic annotation

Associated genes (54):
- apc (adenomatous polyposis coli): implicated via orthology, IEA based on Apc (Dme), Apc2 (Dme)
- apc2 (adenomatosis polyposis coli 2): implicated via orthology, IEA based on Apc (Dme), Apc2 (Dme)
- blk (BLK proto-oncogene, Src family tyrosine kinase): implicated via orthology, IEA based on Src42A (Dme)
- egfr (epidermal growth factor receptor): implicated via orthology, IEA based on Egfr (Dme)
- emc1 (ER membrane protein complex subunit 1): implicated via orthology, IEA based on EMC1 (Dme)
- emc3 (ER membrane protein complex subunit 3): implicated via orthology, IEA based on EMC3 (Dme)
- erbb2 (erb-b2 receptor tyrosine kinase 2): implicated via orthology, IEA based on Egfr (Dme)
- erbb3 (erb-b2 receptor tyrosine kinase 3): implicated via orthology, IEA based on Egfr (Dme)
- erbb4 (erb-b2 receptor tyrosine kinase 4): implicated via orthology, IEA based on Egfr (Dme)
- fgr (FGR proto-oncogene, Src family tyrosine kinase): implicated via orthology, IEA based on Src42A (Dme)
- frk (fyn related Src family tyrosine kinase): implicated via orthology, IEA based on Src42A (Dme)
- fyn (FYN proto-oncogene, Src family tyrosine kinase): implicated via orthology, IEA based on Src42A (Dme)
- hck (HCK proto-oncogene, Src family tyrosine kinase): implicated via orthology, IEA based on Src42A (Dme)
- hras (HRas proto-oncogene, GTPase): implicated via orthology, IEA based on Ras85D (Dme)
- itgb1 (integrin subunit beta 1): implicated via orthology, IEA based on mys (Dme)
- itgb2 (integrin subunit beta 2): implicated via orthology, IEA based on mys (Dme)
- itgb3 (integrin subunit beta 3): implicated via orthology, IEA based on mys (Dme)
- itgb5 (integrin subunit beta 5): implicated via orthology, IEA based on mys (Dme)
- itgb6 (integrin subunit beta 6): implicated via orthology, IEA based on mys (Dme)
- kras (KRAS proto-oncogene, GTPase): implicated via orthology, IEA based on Ras85D (Dme)
- krasl (KRAS proto-oncogene, GTPase like): implicated via orthology, IEA based on Ras85D (Dme)
- lck (LCK proto-oncogene, Src family tyrosine kinase): implicated via orthology, IEA based on Src42A (Dme)
- LOC100491469 (tyrosine-protein kinase Srms): implicated via orthology, IEA based on Src64B (Dme)
- LOC101733045 (tyrosine-protein kinase SRK2-like): implicated via orthology, IEA based on Src42A (Dme)
- lyn (LYN proto-oncogene, Src family tyrosine kinase): implicated via orthology, IEA based on Src42A (Dme)
- mpc1 (mitochondrial pyruvate carrier 1): implicated via orthology, IEA based on Mpc1 (Dme)
- mpc2 (mitochondrial pyruvate carrier 2): implicated via orthology, IEA based on Mpc2a (Dme)
- mre11 (MRE11 homolog, double strand break repair nuclease): implicated via orthology, IEA based on MRE11 (Sce)
- neurl1 (neuralized E3 ubiquitin protein ligase 1): implicated via orthology, IEA based on neur (Dme)
- neurl1b (neuralized E3 ubiquitin protein ligase 1B): implicated via orthology, IEA based on neur (Dme)
- notch1 (notch 1 receptor): implicated via orthology, IEA based on N (Dme)
- notch2 (notch 2): implicated via orthology, IEA based on N (Dme)
- notch3 (notch 3): implicated via orthology, IEA based on N (Dme)
- nras (neuroblastoma RAS viral (v-ras) oncogene homolog): implicated via orthology, IEA based on Ras85D (Dme)
- pten (phosphatase and tensin homolog): implicated via orthology, IEA based on Pten (Dme)
- ptk6 (protein tyrosine kinase 6): implicated via orthology, IEA based on Src64B (Dme)
- ptpn1 (protein tyrosine phosphatase non-receptor type 1): implicated via orthology, IEA based on Ptp61F (Dme)
- ptpn2 (protein tyrosine phosphatase, non-receptor type 2): implicated via orthology, IEA based on Ptp61F (Dme)
- rab11a (RAB11A, member RAS oncogene family): implicated via orthology, IEA based on Rab11 (Dme)
- rab11b (RAB11B, member RAS oncogene family gene 1): implicated via orthology, IEA based on Rab11 (Dme)
- rab11b.2 (RAB11B, member RAS oncogene family, gene 2): implicated via orthology, IEA based on Rab11 (Dme)
- smad1 (SMAD family member 1): implicated via orthology, IEA based on Mad (Dme)
- smad10 (SMAD family member 10): implicated via orthology, IEA based on Med (Dme)
- smad4 (SMAD family member 4): implicated via orthology, IEA based on Med (Dme)
- smad9 (SMAD family member 9): implicated via orthology, IEA based on Mad (Dme)
- sox14 (SRY-box 14): implicated via orthology, IEA based on Sox21a (Dme)
- src (SRC proto-oncogene, non-receptor tyrosine kinase): implicated via orthology, IEA based on Src42A (Dme)
- tmem111 (transmembrane protein 111): implicated via orthology, IEA based on EMC3 (Dme)
- tp53 (tumor protein p53): implicated via orthology, IEA based on p53 (Dme)
- tp63 (tumor protein p63): implicated via orthology, IEA based on p53 (Dme)
- tp73 (tumor protein p73): implicated via orthology, IEA based on p53 (Dme)
- wwtr1 (WW domain containing transcription regulator 1): implicated via orthology, IEA based on yki (Dme)
- yap1 (Yes associated protein 1): implicated via orthology, IEA based on yki (Dme)
- yes1 (YES proto-oncogene 1, Src family tyrosine kinase): implicated via orthology, IEA based on Src42A (Dme)

Disease: intestinal cancer
A gastrointestinal system cancer that is located in the intestine.
Identifier: DOID:10155
Synonyms: intestinal cancers; intestines cancer; malignant intestinal tumors; malignant neoplasm of intestine
Parent terms: is a gastrointestinal system cancer; is a Intestinal Neoplasms
Child terms with annotated genes: small intestine cancer (12); large intestine cancer (492)
